Organism: Homo sapiens
Source: miEAA, GO Annotations indirect mature

microRNAs (73):
- hsa-miR-1228-3p
- hsa-miR-1229-3p
- hsa-miR-1236-3p
- hsa-miR-124-3p
- hsa-miR-125b-5p
- hsa-miR-128-3p
- hsa-miR-1285-3p
- hsa-miR-1296-5p
- hsa-miR-141-3p
- hsa-miR-147a
- hsa-miR-149-5p
- hsa-miR-16-5p
- hsa-miR-181a-5p
- hsa-miR-181b-5p
- hsa-miR-181c-5p
- hsa-miR-181d-5p
- hsa-miR-183-5p
- hsa-miR-196a-5p
- hsa-miR-200a-3p
- hsa-miR-218-5p
- hsa-miR-222-3p
- hsa-miR-2467-3p
- hsa-miR-25-3p
- hsa-miR-2681-5p
- hsa-miR-30d-5p
- hsa-miR-3187-5p
- hsa-miR-32-5p
- hsa-miR-3200-3p
- hsa-miR-320a-3p
- hsa-miR-324-5p
- hsa-miR-335-5p
- hsa-miR-363-3p
- hsa-miR-367-3p
- hsa-miR-3678-3p
- hsa-miR-3934-5p
- hsa-miR-4325
- hsa-miR-4455
- hsa-miR-4484
- hsa-miR-4496
- hsa-miR-455-3p
- hsa-miR-484
- hsa-miR-5010-3p
- hsa-miR-503-5p
- hsa-miR-508-5p
- hsa-miR-5189-5p
- hsa-miR-524-3p
- hsa-miR-525-3p
- hsa-miR-552-3p
- hsa-miR-581
- hsa-miR-612
- hsa-miR-615-3p
- hsa-miR-6501-3p
- hsa-miR-6504-3p
- hsa-miR-6512-3p
- hsa-miR-661
- hsa-miR-6720-5p
- hsa-miR-6807-5p
- hsa-miR-6818-5p
- hsa-miR-6849-3p
- hsa-miR-6860
- hsa-miR-6872-3p
- hsa-miR-7-5p
- hsa-miR-7151-3p
- hsa-miR-744-5p
- hsa-miR-766-3p
- hsa-miR-7703
- hsa-miR-8485
- hsa-miR-877-3p
- hsa-miR-9-5p
- hsa-miR-92a-3p
- hsa-miR-92b-3p
- hsa-miR-93-5p
- hsa-miR-939-3p

microRNA set: ribosomal protein import into nucleus (GO:0006610)
